GOBP_RESPONSE_TO_METAL_ION_STARVATION
Homo sapiens, MSigDB 2026.2.Hs, GO biological process

response to metal ion starvation

Exact source: GO:0180055

Members (8):
- BGLAP (bone gamma-carboxyglutamate protein)
- DELE1 (DAP3 binding cell death enhancer 1)
- EIF2AK1 (eukaryotic translation initiation factor 2 alpha kinase 1)
- FOS (Fos proto-oncogene, AP-1 transcription factor subunit)
- HFE (homeostatic iron regulator)
- SP1 (Sp1 transcription factor)
- SP7 (Sp7 transcription factor)
- TNFRSF11A (TNF receptor superfamily member 11a)
